# exportin

Organism: Homo sapiens
Source: Harmonizome dataset GeneRIF Biological Term Annotations
Set type: biological term
Association: gene-biological term associations from literature-supported statements describing functions of genes
Measurement: association by literature curation

Genes (14):
- ACTB (actin beta)
- KPNA2 (karyopherin subunit alpha 2)
- DROSHA (drosha ribonuclease III)
- KPNB1 (karyopherin subunit beta 1)
- XPO1 (exportin 1)
- XPO7 (exportin 7)
- CDK4 (cyclin dependent kinase 4)
- RAN (RAN, member RAS oncogene family)
- XPO6 (exportin 6)
- XPO4 (exportin 4)
- XPO5 (exportin 5)
- SMAD3 (SMAD family member 3)
- RANBP3 (RAN binding protein 3)
- DICER1 (dicer 1, ribonuclease III)
